# progesterone

Organism: Rattus norvegicus
Source: DrugCentral

Targets (7):
- Ar (androgen receptor): pIC50 5.81; transcription factor
- Esr1 (estrogen receptor 1): pKd 8.41; transcription factor
- Esr2 (estrogen receptor 2): pKd 8.41; transcription factor
- Fabp1 (fatty acid binding protein 1): pKi 7.57; unclassified
- Sigmar1 (sigma non-opioid intracellular receptor 1): pKd 6.62; membrane receptor
- Srd5a1 (steroid 5 alpha-reductase 1): pIC50 5.8; enzyme
- Srd5a2 (steroid 5 alpha-reductase 2): pIC50 5.8; enzyme
